microRNA set: GO0006613 cotranslational protein targeting to membrane
Species: Homo sapiens
Database: miEAA, miRWalk GO mature

microRNAs (21):
- hsa-miR-30c-1-3p
- hsa-miR-1-3p
- hsa-miR-92a-3p
- hsa-miR-615-3p
- hsa-miR-149-5p
- hsa-miR-25-3p
- hsa-miR-218-5p
- hsa-miR-423-3p
- hsa-miR-16-5p
- hsa-miR-30b-5p
- hsa-miR-26b-5p
- hsa-let-7b-5p
- hsa-miR-93-5p
- hsa-miR-345-5p
- hsa-miR-155-5p
- hsa-miR-484
- hsa-miR-186-5p
- hsa-miR-339-5p
- hsa-miR-33b-5p
- hsa-miR-421
- hsa-miR-30a-5p
